migratory cranial neural crest cell
Danio rerio, FishEnrichr library Phenotype GeneRIF Predicted zscore

Set type: genes predicted for the term from their co-expression with genes already linked to it

Genes (69):
- ndr2 (nodal-related 2)
- lama5 (laminin subunit alpha 5)
- tll1 (tolloid-like 1)
- fosl2 (FOS like 2, AP-1 transcription factor subunit)
- ldb2a (LIM domain binding 2a)
- gata4 (GATA binding protein 4)
- boc (BOC cell adhesion associated, oncogene regulated)
- hapln1a (hyaluronan and proteoglycan link protein 1a)
- enpp2 (ectonucleotide pyrophosphatase/phosphodiesterase 2)
- agrn (agrin)
- adgrg6 (adhesion G protein-coupled receptor G6)
- kremen1 (kringle containing transmembrane protein 1)
- nr4a3 (nuclear receptor subfamily 4, group A, member 3)
- il6st (interleukin 6 cytokine family signal transduce)
- cdon (cell adhesion associated, oncogene regulated)
- pdgfrb (platelet-derived growth factor receptor, beta polypeptide)
- lmx1bb (LIM homeobox transcription factor 1, beta b)
- vclb (vinculin b)
- slit3 (slit homolog 3 (Drosophila))
- spry4 (sprouty homolog 4 (Drosophila))
- foxc1b (forkhead box C1b)
- fgfrl1b (fibroblast growth factor receptor like 1b)
- lgr4 (leucine rich repeat containing G protein-coupled receptor 4)
- pdgfra (platelet-derived growth factor receptor, alpha polypeptide)
- klf4 (KLF transcription factor 4)
- hmcn2 (hemicentin 2)
- adgra2 (adhesion G protein-coupled receptor A2)
- col1a1a (collagen, type I, alpha 1a)
- tbx18 (T-box transcription factor 18)
- fbn3 (fibrillin 3)
- smad3a (SMAD family member 3a)
- ltbp3 (latent transforming growth factor beta binding protein 3)
- prdm5 (PR domain containing 5)
- plod1a (procollagen-lysine, 2-oxoglutarate 5-dioxygenase 1a)
- col12a1b (collagen, type XII, alpha 1b)
- mmp14a (matrix metallopeptidase 14a (membrane-inserted))
- sema3d (sema domain, immunoglobulin domain (Ig), short basic domain, secreted, (semaphorin) 3D)
- and2 (actinodin2)
- fbln1 (fibulin 1)
- mmp11a (matrix metallopeptidase 11a)
- tgfb1a (transforming growth factor, beta 1a)
- foxc1a (forkhead box C1a)
- mul2 (mitochondrial E3 ubiquitin protein ligase 2)
- smad7 (SMAD family member 7)
- itga8 (integrin subunit alpha 8)
- egfra (epidermal growth factor receptor a (erythroblastic leukemia viral (v-erb-b) oncogene homolog, avian))
- jag1b (jagged canonical Notch ligand 1b)
- vap (vascular associated protein)
- ccl25b (C-C motif chemokine ligand 25b)
- gli2a (GLI family zinc finger 2a)
- kank2 (KN motif and ankyrin repeat domains 2)
- fzd7a (frizzled class receptor 7a)
- hspa12b (heat shock protein family A (Hsp70) member 12B)
- olfm1b (olfactomedin 1b)
- flncb (filamin C, gamma b (actin binding protein 280))
- fgfr2 (fibroblast growth factor receptor 2)
- asic4a (acid sensing ion channel subunit family member 4a)
- fosab (Fos proto-oncogene, AP-1 transcription factor subunit b)
- scube1 (signal peptide, CUB domain, EGF-like 1)
- robo3 (roundabout, axon guidance receptor, homolog 3 (Drosophila))
- zic3 (zic family member 3 heterotaxy 1 (odd-paired homolog, Drosophila))
- wwtr1 (WW domain containing transcription regulator 1)
- abrab (actin binding Rho activating protein b)
- clcn2b (chloride voltage-gated channel 2b)
- ctnnb1 (catenin beta 1)
- hes1 (hes family bHLH transcription factor 1)
- mmp2 (matrix metallopeptidase 2)
- wnt5b (wingless-type MMTV integration site family, member 5b)
- spred2b (sprouty related EVH1 domain containing 2b)
